# Chromosome 20 trisomy

Organism: Homo sapiens
Source: Enrichr library Rare Diseases AutoRIF Gene Lists
Set type: genes associated with a disease
Resource: https://amp.pharm.mssm.edu/geneshot/

Genes (48):
ACTG1, ADA, ADCYAP1, APC, ASXL1, ATM, AVP, BAD, BCR, BMP2, CDKN2A, CIT, CPM, DOCK8, EEF1A2, FGF23, FOXD4, GAN, GATA3, GATA5, HGF, INCENP, JAG1, JAK2, KIT,
MKKS, MOS, MYC, NKX3-1, PAX8, PROKR2, PTER, PTH, RASSF2, RET, RSPO4, SLCO4A1, SP2, SRC, SSTR4, TF, TGFB1, THADA, TP53, TWIST1, UBC, VIT, VLDLR
